Organism: Rattus norvegicus
Source: Gene Ontology annotations
Aspect: biological process
Evidence codes: IEA electronic annotation; IMP mutant phenotype; ISO sequence orthology

Genes annotated directly (3):
- Adrb1 (adrenoceptor beta 1): involved in, IMP PMID:18202135
- Mrap2 (melanocortin 2 receptor accessory protein 2): involved in, IEA; ISO
- Crhr2 (corticotropin releasing hormone receptor 2): acts upstream of or within, ISO

Genes annotated directly: involved in, ISO (5):
Nos1, Gsk3a, Mrap, Pomc, Nrxn1

GO term: positive regulation of adenylate cyclase-activating G protein-coupled receptor signaling pathway
Any process that activates or increases the frequency, rate or extent of an adenylate cyclase-activating G protein-coupled receptor signaling pathway.
Identifier: GO:0106071
Synonyms: positive regulation of adenylate cyclase-activating G-protein coupled receptor signaling pathway
Parent terms: is a positive regulation of G protein-coupled receptor signaling pathway; is a regulation of adenylate cyclase-activating G protein-coupled receptor signaling pathway
Regulates: positively regulates adenylate cyclase-activating G protein-coupled receptor signaling pathway
